Gene set: pigmented basal cell carcinoma
Species: Homo sapiens
Database: Harmonizome dataset DISEASES Text-mining Gene-Disease Association Evidence Scores
Set type: disease
Association: gene-disease associations from automated text-mining of biomedical literature
Measurement: association by text-mining

Genes (8):
CLEC2A, GPANK1, MITF, KRT14, MLANA, PTCH1, BCL2, DNTT
